# childhood hypophosphatasia

Organism: Rattus norvegicus
Source: Rat Genome Database disease ontology annotations
Evidence codes: ISO sequence orthology; ISS sequence or structural similarity

A hypophosphatasia that has material basis in an autosomal recessive mutation of the ALPL gene on chromosome 1p36.12.

Genes annotated directly (1):
- Alpl (alkaline phosphatase, biomineralization associated): ISO from CTD; ISO from OMIM; ISO from ClinVar PMID:10094560; 1 more

Identifier: DOID:0110915
Synonyms: hypophospatasia, childhood
Parent terms: is a hypophosphatasia
